Set: MP_ABNORMAL_AMINO_ACID_BETAINE_LEVEL
Species: Mus musculus
Database: MSigDB 2026.2.Mm, Mammalian Phenotype Ontology
Description: any anomaly in the amount of the amino acid-derived zwitterion in which the ammonium nitrogen carries methyl substituents and bears no hydrogen atoms; often serving as methyl donor for various metabolic pathways
Exact source: MP:0021132

Members (20):
Acad8, Acadl, Acadm, Acads, Acadvl, Adck2, Bhmt, Chdh, Cltrn, Hadha, Lmna, Mmut, Nadk2, Ndufs4, Slc22a5, Slc25a32, Slc25a45, Slc43a2, Slc52a3, Sucla2
